Organism: Schizosaccharomyces pombe
Source: PomBase single-locus phenotype annotations

Genes whose perturbation gives this phenotype (5):
- mrc1 (claspin): mrc1delta (deletion, gel electrophoresis) PMID:26201080
- rtf2 (DNA replication termination factor Rtf2): rtf2delta (deletion, Other) PMID:37615341
- swi3 (replication fork protection complex subunit Swi3): swi3-146 (unknown, Not assayed or wild type, gel electrophoresis) PMID:11030618
- rtf1 (RNA polymerase I termination factor Rtf1): rtf1-intron2NE (amino_acid_insertion, Not assayed or wild type, Other) PMID:37615341
- swi1 (replication fork protection complex subunit Swi1): swi1-E662K (amino_acid_mutation, Not assayed or wild type, gel electrophoresis) PMID:11030618; swi1-111 (unknown, Not assayed or wild type, gel electrophoresis) PMID:11030618

Phenotype: decreased replication fork arrest at RTS1 barrier
A cellular process phenotype observed in the vegetative growth phase of the life cycle in which replication fork arrest at the RTS1 barrier (normally located in the mating-type region) occurs to a lower extent than normal.
Identifier: FYPO:0006603
Synonyms: decreased replication fork arrest at RTS1 barrier during vegetative growth; decreased replication fork arrest at RTS1 element; reduced replication fork arrest at RTS1 barrier
Parent terms: is a abnormal replication fork arrest
